microRNA set: mir-3065
Organism: Mus musculus
Source: miEAA, miRBase Family precursor

microRNAs (1):
- mmu-mir-3065
